PRAME family/Leucine-rich repeat-containing protein 14
Homo sapiens, Harmonizome dataset InterPro Predicted Protein Domain Annotations

Link: https://www.ebi.ac.uk/interpro/entry/IPR026292
Set type: protein domain
Association: protein-protein domain associations by sequence similarity to domain signatures
Measurement: association by computational motif search

Genes (11):
LRRC14, LRRC14B, PRAME, PRAMEF1, PRAMEF15, PRAMEF16, PRAMEF17, PRAMEF2, PRAMEF22, PRAMEF25, PRAMEF6
